Organism: Homo sapiens
Source: ChEA3 tissue library, heart
Content: genes co-expressed with the factor in samples of this tissue

Co-expressed genes (300):
GAN, STK4, ATF7, SCLT1, ANKRD18A, FBXL4, LRP2BP, EIF2AK2, NCK2, ZNF292, PLEKHG4B, LRRC37A15P, TRIM41, YIPF4, TMEM168, HSD17B2, TPH2, FAM47E, RP11-1023L17.1, IGFL4, RP3-449O17.1, ZNF667, TSPAN10, SPNS1, GOLGA2P11,
RDH16, IYD, TRIP11, IRAG2, TRDMT1, CCDC162P, NPAP1, FCRL3, MBOAT1, RPSAP36, RP11-453N18.1, ZNF573, LRRC37A4P, EFNA5, CCDC171, ZNF44, CYP20A1, ALMS1, CACNB2, SNX18P3, SIGLEC8, PTEN, EFCAB3, CFL1P1, RP11-646I6.3,
BRCA1, DISC1, LSAMP, CECR7, TULP4, NRG2, KAT6B, CA5B, INO80D, CREB1, LINC00680, USH2A, SOX5, CTD-2554C21.2, ZNF154, SMIM8, RP11-98J23.2, PRR4, SETMAR, DYNAP, SULT1C5P, KIAA1549, GPATCH2L, HDAC9, KIAA2012,
SUZ12P1, GUCY1A2, ARHGAP11B, RP11-226E21.4, KRT18P57, GJB4, LGR6, TLN2, SPATA17, WDR41, CDKL5, BMS1P1, CAPS2, ZNF717, CCDC148, CEP152, DPY19L2P2, BROX, ZNF529, SVIP, H2BC4, ABCB4, GTF2IP7, SLC13A4, IFT38,
KIF27, CSTPP1, PRELID2, POLR1HASP, USP3, MAGI2, NBPF1, KRT18P31, RP11-74M13.4, REDIC1, ACVR2A, ASXL3, STX17, BCLAF3, PFN1P2, GUSBP1, UTS2B, GSTO2, DMXL2, GANC, SNRPCP3, TPTE2P2, CHMP1B2P, ZNF442, ULK4,
SLC22A25, ANKRD36C, EPS15P1, RP11-33B1.1, HLA-L, SUGT1, DNAI4, ZNF559-ZNF177, APOL4, ZNF20, SYT16, ZNF10, DTWD1, TAOK1, ZNF549, RP11-252A24.2, TAC4, NAB1, PUS7L, SMG1P1, NAALADL2, NFAT5, FAM186A, RP11-308D16.2, LCORL,
DLG2, ZNF790, DUOX1, KCNB1, AP000769.1, TTC34, C12orf60, WDFY3, CTD-2369P2.10, RPL18P10, EFHC1, NOTCH2NLA, MACROD2, SMAD1, ARMCX4, CTB-20D2.1, ZNF736, LAT2, CCDC149, EPB41L4A, METTL15, TEX35, ZNF175, EFCAB5, DPY19L4,
C5orf24, INSL6, RP5-994D16.11, KCNJ13, ZKSCAN7, SSTR2, THAP9, CNTLN, SCAND2P, SHISAL2A, RP11-889L3.1, UBE2Q2P2, RP11-153M7.3, LEPR, VDAC1P5, FNDC3A, PARP1P1, PF4V1, REV1, FANCC, RUNDC1, RP11-815J4.6, MTERF1, CPB1, TMEM119,
ZNF518A, SAMD5, ZNF141, BMS1P17, CC2D2B, NUGGC, WDR89, MGAT5B, BMS1P2, ZBTB35, ERVW-1, CSPG4P11, RASGEF1B, GUSBP9, AKAP13, RP11-705C15.2, ZNF718, LRRC37B, LRRC37BP1, SPECC1L-ADORA2A, CYP46A1, ADAM32, RP11-9J18.1, GPR22, TTC21B,
RP5-1021I20.4, ZNF225, PARGP1, HMGN2P46, EPC1, SPDYE6, NKAPP1, TPRXL, ZNF519, GUSBP2, FAM13A, PNPT1, UBE2Q2P1, INSL4, RP11-174O3.3, NPHP3-ACAD11, ZNF641, ALG10, DMAC2L, RPL23AP32, CATSPERB, FPGT-TNNI3K, BRINP3, STXBP4, GTF2IP12,
C1QTNF3-AMACR, ZNF335, CCDC30, ALG14, ZNF701, LRRC7, AC007040.11, ITFG1, AC002429.5, NFATC3, EDRF1, DET1, PRPS2, SLC71A3P, TMEM26, RP1-274L7.4, VDAC1P8, TACR2, NSUN6, SMG1P6, RAD52, MCPH1, ZNF793, XKR4, AC000367.1,
AMZ1, GJA5, RP11-18B3.2, HAPSTR1, ZNF546, HYCC2, CCDC144BP, SDHAP1, MYO9A, OPRM1, ZNF490, PINX1, ACTG1P10, WRN, ZMYND10, NXNL2, FBXL13, AC156455.2, RP11-275F13.3, AC010980.2, OBI1, CFAP92, FAM135B, LLNLF-187D8.1, RGS11

Transcription factor: HMBOX1 (homeobox containing 1)
